immune dysregulation-polyendocrinopathy-enteropathy-X-linked syndrome
Danio rerio, Alliance of Genome Resources disease annotations

An autoimmune disease that is characterized by onset in infancy of refractory diarrhea, endocrinopathies, type 1 diabetes mellitus, and dermatitis that has material basis in X-linked recessive mutation in the forkhead box P3 (FOXP3) gene on chromosome Xp11.

Identifier: DOID:0090110
Synonyms: autoimmune enteropathy type 1; autoimmunity-immunodeficiency syndrome, X-linked; Diabetes Mellitus, Congenital Insulin-Dependent, with Fatal Secretory Diarrhea; Diarrhea, Polyendocrinopathy, Fatal Infection Syndrome, X-Linked; DMSD; Enteropathy, Autoimmune, with Hemolytic Anemia and Polyendocrinopathy
Parent terms: is a secretory diarrhea; is a X-linked recessive disease; is a syndrome; is a autoimmune disease; is a type 1 diabetes mellitus
Evidence codes: IEA electronic annotation

Associated genes (3):
- dock8 (dedicator of cytokinesis 8): implicated via orthology, IEA based on DOCK8 (Hsa)
- foxp3a (forkhead box P3a): implicated via orthology, IEA based on FOXP3 (Hsa), Foxp3 (Mmu)
- foxp3b (forkhead box P3b): implicated via orthology, IEA based on FOXP3 (Hsa), Foxp3 (Mmu)
